protein localization to chromosome, telomeric region
Saccharomyces cerevisiae S288C, Gene Ontology annotations

Any process in which a protein is transported to, or maintained at, the telomeric region of a chromosome.

Identifier: GO:0070198
Synonyms: protein localisation to chromosome, telomeric region; protein localization to telomere
Parent terms: is a protein localization to chromosome
Aspect: biological process
Evidence codes: IMP mutant phenotype

Genes annotated directly (1):
- RIF1 (DNA-binding protein RIF1): involved in, IMP (has input GLC7) PMID:29529242
